Organism: Homo sapiens
Source: Harmonizome dataset COMPARTMENTS Text-mining Protein Localization Evidence Scores
Set type: cellular component
Association: protein-cellular component associations from automated text-mining of biomedical literature
Measurement: association by text-mining

Genes (67):
MTHFD1L, MTHFD1, GART, HADHA, BPGM, ECI2, ECI1, ALDH1L2, PAICS, SHMT1, GRIP2, NDUFA10, ACOT2, LCLAT1, ACADSB, ACAA1, ACADL, HSD17B1, ACADM, PLEKHB1, SHMT2, MTRR, GBE1, FTCD, MTHFR,
MTR, ATP5F1A, SLC22A1, TSPAN1, ACADVL, DLST, ACAA2, SLC46A1, HADHB, DHFR, PGAM2, KYAT1, HADH, MDH2, MDH1, PGAM1, FGF19, AMPD1, TAFAZZIN, FOLR1, CAT, ACAT1, CYP2E1, HSPE1, HSD17B1P1,
PRMT1, PAPSS1, UGT1A3, UGT1A7, UGT1A10, UGT1A4, UGT1A5, UGT1A8, UGT1A9, SIAE, HSPA9, TARDBP, IMMT, DECR1, UGT1A1, PHB1, ECHS1

Gene list: mitochondrial fatty acid beta-oxidation multienzyme complex
A complex that includes the long-chain 3-hydroxyacyl-CoA dehydrogenase and long-chain enoyl-CoA hydratase activities in two subunits (alpha and beta), catalyzing two steps of the fatty acid beta-oxidation cycle within the mitochondrial matrix. (Gene Ontology, GO_0016507)
